Organism: Danio rerio
Source: ZFIN single-gene phenotypes, by affected structure or process
Aspect: biological process

Genes whose perturbation gives this phenotype (11):
- fgf19 (fibroblast growth factor 19): (disrupted) WT + MO1-fgf19 ZDB-PUB-141031-2
- loxa (lysyl oxidase a): (disrupted) WT + MO2-loxa ZDB-PUB-080512-9
- boc (BOC cell adhesion associated, oncogene regulated): (process quality) vu17Tg + MO1-boc ZDB-PUB-101201-47; (disrupted) WT + MO2-boc ZDB-PUB-050322-3; (disrupted) WT + MO1-boc ZDB-PUB-050322-3
- vsx1 (visual system homeobox 1 homolog, chx10-like): (process quality) WT + MO2-vsx1 ZDB-PUB-140826-7
- fgf22 (fibroblast growth factor 22): (disrupted) WT + MO1-fgf22 + MO4-tp53 ZDB-PUB-130710-39; (disrupted) WT + MO2-fgf22 ZDB-PUB-130710-39; (disrupted) WT + MO1-fgf22 ZDB-PUB-130710-39
- fgf16 (fibroblast growth factor 16): (disrupted) WT + MO1-fgf16 ZDB-PUB-141031-2; (disrupted) WT + MO2-fgf16 ZDB-PUB-141031-2
- ctnnb2 (catenin, beta 2): (disrupted) WT + MO1-ctnnb2 ZDB-PUB-060313-12
- tdgf1 (teratocarcinoma-derived growth factor 1): (disrupted) tdgf1<m134/m134> ZDB-PUB-090310-5
- zic2b (zic family member 2 (odd-paired homolog, Drosophila) b): (decreased process quality) WT + MO2-zic2b ZDB-PUB-130610-54
- axin1 (axin 1): (disrupted) axin1<tm13/tm13> ZDB-PUB-970616-3
- zic2a (zic family member 2 (odd-paired homolog, Drosophila), a): (decreased process quality) WT + MO3-zic2a ZDB-PUB-130610-54

Further genes annotated to more specific terms (71):
alcamb anos1a apc arnt2 arxa auts2a bsx camk2a camk2b2 camk2g1 cars2 ccn2a cetn4 chd8 cnr1 daam1a dcaf7 dld dmrta2 dyrk1b emx3 enpp2 eya1 fezf1 fezf2
fgf3 fgf8a foxg1a gbx2 gdf3 gli1 gli2a gli2b gli3 igsf10 irx1b kctd12.2 kctd13 lef1 lgr4 lpar3 med12 mib1 mych ndr2 notch3 noto nr4a2a nr4a2b nsfa
ntn1a ntn1b pcdh10b pitx2 rax rbfox1 robo2 sec61a1a setdb2 sim1a smo sox14 sox2 spaw tbx2b tcf7l1a tp73 ulk2 wnt11f2 wnt8b zic1

Phenotype: forebrain development
The process whose specific outcome is the progression of the forebrain over time, from its formation to the mature structure. The forebrain is the anterior of the three primary divisions of the developing chordate brain or the corresponding part of the adult brain (in vertebrates, includes especially the cerebral hemispheres, the thalamus, and the hypothalamus and especially in higher vertebrates is the main control center for sensory and associative information processing, visceral functions, and voluntary motor functions).
Identifier: GO:0030900
Synonyms: prosencephalon development
Parent terms: is a animal gross anatomical part developmental process; part of brain development
Child terms with annotated genes: diencephalon development (49); telencephalon development (13); limbic system development (12); cell proliferation in forebrain (8); forebrain regionalization (4); forebrain generation of neurons (11); forebrain cell migration (3); forebrain morphogenesis (10)
